GO term: peptidyl-histidine dioxygenase activity
Species: Sus scrofa
Database: Gene Ontology annotations
Description: Catalysis of the reaction: L-histidyl-[protein] + 2-oxoglutarate + O2 = (3S)-3-hydroxy-L-histidyl-[protein] + succinate + CO2.
Identifier: GO:0036139
Synonyms: protein-L-histidine (3S)-3-hydroxylase
Parent terms: is a 2-oxoglutarate-dependent dioxygenase activity; is a catalytic activity, acting on a protein
Aspect: molecular function
Evidence codes: IEA electronic annotation

Genes annotated directly (3):
- HIF1AN (hypoxia inducible factor 1 subunit alpha inhibitor): enables, IEA
- RIOX1 (ribosomal oxygenase 1): enables, IEA
- RIOX2 (ribosomal oxygenase 2): enables, IEA
